# GOCC_HIPPOCAMPAL_MOSSY_FIBER_TO_CA3_SYNAPSE

Organism: Homo sapiens
Source: MSigDB 2026.2.Hs, GO cellular component

hippocampal mossy fiber to CA3 synapse

Members (42):
ADCY1, AKAP7, BACE1, BDNF, C1QL2, C1QL3, C9orf72, CACNG2, CALB1, CALCA, CAPZB, CTNNA2, EFNB3, EPHA7, EPHB2, GNAI2, GPER1, GRIK2, GRIK4, GRIK5, GRIN2D, IGSF8, LNX1, LRRTM2, NAPEPLD,
NECTIN1, NECTIN3, P2RX3, PDYN, PPP3R1, PRKAR1B, RAPGEF4, ROGDI, SLC16A7, SLC30A3, SLC39A3, SLC6A9, SYT1, SYT12, SYT7, SYT9, YWHAZ

Exact source: GO:0098686
